Organism: Homo sapiens
Source: Enrichr library Rummagene signatures
Set type: gene sets mined from supplementary tables of open-access papers
Resource: https://rummagene.com/

Labelled down (496):
CDCA8, DLGAP5, JCAD, NEK3, GRM8, HMCN1, GCK, CEND1, TCTN3, BRINP1, TRIP13, PGD, EPHA3, KIF11, CCNB1, FOXO1, FAM234B, MDK, ADPGK, TGFB2, WNT2, CASK, ANKRD29, SPRING1, CACHD1,
POLQ, TTF2, SLC9A8, TPX2, EPHB2, PLK4, KIFC1, CCT2, PKDCC, CXCL14, DRD2, KIT, CNTN1, SCN2A, ZWINT, C2CD3, GGT7, NCAPG2, SARDH, POLR3A, FNDC3B, NDC80, DTD1, RUMY4, VMP1,
FAM91A1, VIM, TPBG, LRRC8B, SGPL1, MARCKS, PTPN1, GINS4, POC1A, FCGBP, IQGAP3, CRTAP, CRIP1, RAB38, ENTPD7, BAIAP2L1, TNFRSF10C, MAP1B, SLC29A4, ITGA6, TMSB15A, CYRIB, CENPA, SHTN1, ST8SIA5,
RFWD3, GSG1, PLK1, DNALI1, GLB1, CIT, SUSD1, CLCN5, VSIG10L, BAZ2A, NUDT10, ASPM, VPS33B, ZDHHC12, CDC25A, GGH, RHPN2P1, TTC9C, GALNT2, UBE2T, CEP41, TOP2A, KIF2A, BLM, CPT1A,
OSBPL10, JPT1, XKR8, MCM10, STXBP2, CDC20, HJURP, ORAI3, PTTG3P, SSC4D, KPNA2, RTKN2, WLS, LIN28B, GPR161, AURKA, COX6A1, PCDHB2, KIF18B, ARHGAP19, CENPE, NONO, NCAPG, FANCI, LAMA1,
PAK3, BIRC5, CEMIP2, SDC2, OIP5, BUB1B, CNDP2, CENPF, E2F2, CDCA5, CLDN6, SLIT3, KIF18A, TRIM6, POMT2, PLS3, CRMP1, MEX3A, TRIM66, SHISA2, ARL6IP1, BICC1, DACH1, TNFRSF10A, ATP1A3,
DUSP6, FGFR3, CENPM, RHPN2, TMTC4, SHROOM2, BRIP1, SACK1G, ERCC6L, SKA3, PRKD3, TRIB1, MARS2, JAKMIP2, TIMELESS, SGO1, UBASH3B, NRG1, APEX1, BACE2, SETBP1, PTTG2, RUMY1, PTTG1, PAPSS2,
NGFR, CDC42BPG, RAMAC, LMNB1, CYBA, UCP2, MYCN, COL18A1, CSNK1G1, TNFRSF10B, VCAN, AADAT, ABHD17C, KRT19, CCNA2, DSG2, NCAPH, FUCA2, SLC36A1, ZFHX2, PCDHA4, PRTG, HIC2, ADM, CHST15,
RAMACL, WDR62, UNC5C, EBPL, PLAGL2, TBL1Y, GTSE1, CNTN6, BAMBI, PRKY, ZNF827, STIL, SLC25A13, KIF4A, SPC25, CPT1C, CHEK1, TTK, TENM4, CTPS1, SLC35B4, GRAMD1B, CRISPLD1, PARPBP, PPAT,
GLI3, RACGAP1, MANBA, ADSS2, WDR11, EXO1, EFNB2, DTL, PAQR7, FRZB, DACT1, ENPP1, DNM1, VANGL2, RAD51, SALL4, PMAIP1, UHRF1, TIAM1, N4BP3, ZSWIM6, NEIL3, TNFRSF10D, SKA1, NAV2,
NSF, RFX5, ATP2B1, SAPCD2, LMO2, TGIF2, HK2, FAT1, GBA1, ETV5, PUM3, ITSN1, FKBP10, ARHGAP22, WWC1, HACD3, PRC1, REC8, TCF7, IKBKE, TACC3, SMARCC1, TBL1X, KITLG, NOVA1,
AMOT, RUMY2, NETO2, SKP2, AFF2, DEPDC1, DPP3, PCDHGB7, KNL1, ADGRL2, ASF1B, SLC31A1, MGST1, FREM1, CPLX1, IRS2, FANCD2, ESCO2, BIN1, MKI67, ZNF217, FOXM1, SFXN1, APOE, SLC34A2,
ZKSCAN2, CDC6, PSME3, SRGAP1, PIGG, RPP25, GPC2, ISYNA1, FABP5, MEAK7, RRP1B, IGDCC3, BMPER, PBK, NUDT5, TRIM71, PGM3, NEDD9, WNK3, STK4, DCAF13, LHX1, MAD2L1, FSTL5, CENPN,
NME1, MOB3B, COL2A1, CABLES1, TPM3, MYBL2, NUSAP1, MEST, TUBA1C, AUTS2, TWIST1, FKBP1B, RAB8A, SHCBP1, BUB1, PTPN13, ATIC, KDM5B, CDH2, KIF4B, VCF1, FSCN1, SPC24, TDP1, TXNDC17,
KIF14, GALNT7, GPC4, ELK3, RPN2, SLC4A8, PABPC1L, AURKB, BORA, AMT, CKAP2L, ZNF185, ANKFY1, MYO1B, FGF11, TMEM51, PRPS1, MMP1, SPAG5, TROAP, SRGAP2, CKS2, GALNT5, KIF3B, SLC30A2,
SLC39A11, PIMREG, TMEM88, RND2, HMGA2, HASPIN, MEGF10, RBFOX2, PDE9A, ALG8, INCENP, CHEK2, NUF2, DEPDC1B, SLC43A2, SIGIRR, NIPSNAP1, RRM2, TICRR, SLC26A2, SPATS2, IL4R, BSCL2, SLC25A15, CCNF,
CDK1, PCLAF, OLFM2, PKMYT1, ECM1, EPHB3, LGMN, FUCA1, LDAH, HTRA1, TTC13, CD24, CLN8, KIF23, ANLN, NEK2, STK17B, PROSER1, BACH1, STK38, KIF20A, LMAN2, TSPAN15, LRRN4, UBE2C,
SEC11A, DPYSL3, NUDT11, RHOF, RUMY3, EPCAM, MELK, CACNA1H, UNC119B, KIF2C, ZMYND8, SLIT2, GFY, EZH2, ASIC1, PIP4K2A, CTSB, SACK1D, SLFN5, FABP5P3, CCNB2, PRKX, PTPRG, DIAPH3, COLEC12,
SLC20A1, GFPT2, SOX11, SEMA3A, ADAMTSL4, PLXDC2, RAB36, INA, DNAJC9, CDC25C, HMMR, PRR11, FAM174B, DDIAS, FGFR2, CSRP2, CDKN3, WASF3, CEP55, SERPINF1, SPTLC2, IRX1, THBS1, ATP1B3, EDEM2,
TOMM34, SLC22A23, ORC1, PAICS, MYO1D, RETSAT, ARHGAP11A, GOLM1, ZNF618, ESPL1, ARID3B, ABCA1, SYNGR3, ATP1B2, RCAN1, VPS33A, SLC5A6, CDCA3, ASAP2, TCF4, TMEM132B

Gene list: PMC9860080-mmc3.xlsx-Temporal DEGs down-Unnamed 0
Study: PMC9860080
